GO term: regulation of autophagosome assembly
Species: Mus musculus
Database: Gene Ontology annotations
Description: Any process that modulates the frequency, rate or extent of autophagosome assembly.
Identifier: GO:2000785
Synonyms: regulation of autophagic vacuole assembly; regulation of autophagosome biosynthesis; regulation of autophagosome formation
Parent terms: is a regulation of vacuole organization; is a regulation of organelle assembly
Regulates: regulates autophagosome assembly
Child terms with annotated genes: negative regulation of autophagosome assembly (13); positive regulation of autophagosome assembly (24)
Aspect: biological process
Evidence codes: IBA biological aspect of ancestor; IEA electronic annotation; IMP mutant phenotype; ISO sequence orthology; ISS sequence or structural similarity

Genes annotated directly (16):
- Atm (ataxia telangiectasia mutated): acts upstream of or within, ISO
- C9orf72 (C9orf72, member of C9orf72-SMCR8 complex): involved in, ISS; IEA; ISO
- Chek2 (checkpoint kinase 2): involved in, IEA; ISO
- Efnb1 (ephrin B1): acts upstream of positive effect, ISO
- Ephb2 (Eph receptor B2): acts upstream of positive effect, ISO
- Ift20 (intraflagellar transport 20): involved in, IMP PMID:24089209
- Ift88 (intraflagellar transport 88): involved in, IMP PMID:24089209
- Mtmr3 (myotubularin related protein 3): involved in, ISO
- Mtor (mechanistic target of rapamycin kinase): involved in, IEA; ISO
- Pikfyve (phosphoinositide kinase, FYVE type zinc finger containing): involved in, ISO
- Rab1b (RAB1B, member RAS oncogene family): involved in, IEA
- Rnf186 (ring finger protein 186): acts upstream of positive effect, ISO
- Rnf5 (ring finger protein 5): acts upstream of or within, IMP PMID:23093945 | involved in, IBA
- Tbc1d12 (TBC1D12: TBC1 domain family, member 12): involved in, IBA
- Tbc1d14 (TBC1 domain family, member 14): involved in, IBA; ISO
- Ubqln2 (ubiquilin 2): involved in, ISS; IEA; ISO

Further genes annotated to more specific terms (34):
- Atg2a (autophagy related 2A)
- Atg7 (autophagy related 7)
- Becn1 (beclin 1, autophagy related)
- Ehmt2 (euchromatic histone lysine N-methyltransferase 2)
- Elapor1 (endosome-lysosome associated apoptosis and autophagy regulator 1)
- Fez1 (fasciculation and elongation protein zeta 1)
- Fez2 (fasciculation and elongation protein zeta 2)
- Lrrk2 (leucine-rich repeat kinase 2)
- Lrsam1 (leucine rich repeat and sterile alpha motif containing 1)
- Moap1 (modulator of apoptosis 1)
- Mtm1 (X-linked myotubular myopathy gene 1)
- Nupr1 (nuclear protein transcription regulator 1)
- Phf23 (PHD finger protein 23)
- Pink1 (PTEN induced putative kinase 1)
- Pip4k2a (phosphatidylinositol-5-phosphate 4-kinase, type II, alpha)
- Pip4k2b (phosphatidylinositol-5-phosphate 4-kinase, type II, beta)
- Pip4k2c (phosphatidylinositol-5-phosphate 4-kinase, type II, gamma)
- Rab3gap1 (RAB3 GTPase activating protein subunit 1)
- Rab3gap2 (RAB3 GTPase activating protein subunit 2)
- Ralb (Ras like proto-oncogene B)
- Scfd1 (Sec1 family domain containing 1)
- Sec22b (SEC22 homolog B, vesicle trafficking protein)
- Sh3glb1 (SH3-domain GRB2-like B1 (endophilin))
- Smcr8 (Smith-Magenis syndrome chromosome region, candidate 8 homolog (human))
- Snx18 (sorting nexin 18)
- Snx30 (sorting nexin family member 30)
- Snx4 (sorting nexin 4)
- Snx7 (sorting nexin 7)
- Tmem39a (transmembrane protein 39a)
- Trim32 (tripartite motif-containing 32)
- Ulk1 (unc-51 like kinase 1)
- Usp33 (ubiquitin specific peptidase 33)
- Wdr45 (WD repeat domain 45)
- Wipi1 (WD repeat domain, phosphoinositide interacting 1)
